Gastritis, Atrophic
Homo sapiens, Harmonizome dataset HuGE Navigator Gene-Phenotype Associations

Set type: phenotype
Association: gene-phenotype associations by automated GWAS curation
Measurement: genetic association by text-mining

Genes (86):
- PSCA (prostate stem cell antigen)
- MTHFR (methylenetetrahydrofolate reductase)
- IL17A (interleukin 17A)
- MSH2 (mutS homolog 2)
- GAB1 (GRB2 associated binding protein 1)
- PLAU (plasminogen activator, urokinase)
- MIR27A (microRNA 27a)
- CAT (catalase)
- HSPA1L (heat shock protein family A (Hsp70) member 1 like)
- IL1B (interleukin 1 beta)
- MIR492 (microRNA 492)
- DNMT1 (DNA methyltransferase 1)
- HLA-DRB1 (major histocompatibility complex, class II, DR beta 1)
- PTPN11 (protein tyrosine phosphatase non-receptor type 11)
- MIF (macrophage migration inhibitory factor)
- IL13 (interleukin 13)
- ERCC6 (ERCC excision repair 6, chromatin remodeling factor)
- MIRLET7F1 (microRNA let-7f-1)
- HLA-DQA1 (major histocompatibility complex, class II, DQ alpha 1)
- CXCL8 (C-X-C motif chemokine ligand 8)
- PARP1 (poly(ADP-ribose) polymerase 1)
- IL1A (interleukin 1 alpha)
- CDX2 (caudal type homeobox 2)
- ERCC2 (ERCC excision repair 2, TFIIH core complex helicase subunit)
- MIRLET7A1 (microRNA let-7a-1)
- MIR146A (microRNA 146a)
- HLA-DQB1 (major histocompatibility complex, class II, DQ beta 1)
- FUT2 (fucosyltransferase 2 (H blood group))
- CYP2E1 (cytochrome P450 family 2 subfamily E member 1)
- IL10 (interleukin 10)
- OGG1 (8-oxoguanine DNA glycosylase)
- IL17F (interleukin 17F)
- TNF (tumor necrosis factor)
- ALDH2 (aldehyde dehydrogenase 2 family member)
- MLH1 (mutL homolog 1)
- IL4 (interleukin 4)
- TFF2 (trefoil factor 2)
- ICAM1 (intercellular adhesion molecule 1)
- PPP1R13L (protein phosphatase 1 regulatory subunit 13 like)
- FUT3 (fucosyltransferase 3 (Lewis blood group))
- IL2 (interleukin 2)
- XRCC1 (X-ray repair cross complementing 1)
- MPO (myeloperoxidase)
- TP53 (tumor protein p53)
- MIR98 (microRNA 98)
- ACE (angiotensin I converting enzyme)
- MIR100HG (mir-100-let-7a-2-mir-125b-1 cluster host gene)
- FAS (Fas cell surface death receptor)
- MBL2 (mannose binding lectin 2)
- MUC2 (mucin 2, oligomeric mucus/gel-forming)
- LTA (lymphotoxin alpha)
- DNMT3A (DNA methyltransferase 3 alpha)
- ERCC4 (ERCC excision repair 4, endonuclease catalytic subunit)
- PTGS2 (prostaglandin-endoperoxide synthase 2)
- MUC5B (mucin 5B, oligomeric mucus/gel-forming)
- TLR2 (toll like receptor 2)
- MIR23AHG (miR-23a/27a/24-2 cluster host gene)
- FASLG (Fas ligand)
- ODC1 (ornithine decarboxylase 1)
- APEX1 (apurinic/apyrimidinic endodeoxyribonuclease 1)
- MIR608 (microRNA 608)
- CMA1 (chymase 1)
- HSPA1B (heat shock protein family A (Hsp70) member 1B)
- TLR4 (toll like receptor 4)
- HSPA2 (heat shock protein family A (Hsp70) member 2)
- PRKCH (protein kinase C eta)
- RUNX3 (RUNX family transcription factor 3)
- MIR196A2 (microRNA 196a-2)
- GSTM1 (glutathione S-transferase mu 1)
- MUC6 (mucin 6, oligomeric mucus/gel-forming (gene/pseudogene))
- HRH2 (histamine receptor H2)
- GSTP1 (glutathione S-transferase pi 1)
- NOS2 (nitric oxide synthase 2)
- ERCC1 (ERCC excision repair 1, endonuclease non-catalytic subunit)
- TFF3 (trefoil factor 3)
- GSTT1 (glutathione S-transferase theta 1)
- ABO (ABO, alpha 1-3-N-acetylgalactosaminyltransferase and alpha 1-3-galactosyltransferase)
- IL6 (interleukin 6)
- AICDA (activation induced cytidine deaminase)
- NOD1 (nucleotide binding oligomerization domain containing 1)
- PGC (progastricsin)
- IFNG (interferon gamma)
- POLR1G (RNA polymerase I subunit G)
- CCL2 (C-C motif chemokine ligand 2)
- MUC1 (mucin 1, cell surface associated)
- IL1RN (interleukin 1 receptor antagonist)
